# Retrograde Degeneration

Organism: Rattus norvegicus
Source: Rat Genome Database disease ontology annotations
Evidence codes: IEP expression pattern; IMP mutant phenotype

Pathologic changes that occur in the axon and cell body of a neuron proximal to an axonal lesion. The process is characterized by central chromatolysis which features flattening and displacement of the nucleus, loss of Nissl bodies, and cellular edema. Central chromatolysis primarily occurs in lower motor neurons.

Genes annotated directly (4):
- C1qb (complement C1q B chain): IEP PMID:16934480
- Ngf (nerve growth factor): IMP PMID:29609077
- Ngfr (nerve growth factor receptor): IEP PMID:29609077
- Ntrk1 (neurotrophic receptor tyrosine kinase 1): IEP PMID:29609077

Identifier: DOID:9005908
Synonyms: Axonal Reaction; Axonal Reactions; Axon Reaction; Axon Reactions; Nissl Degeneration; Retrograde Degenerations
Parent terms: is a Nerve Degeneration
